Nonsyndromic Deafness
Homo sapiens, DisGeNET, all sources

UMLS: C3711374
Class: Disease or Syndrome

Score 0.3 or more (81):
GJB3, MYO15A, PCDH15, DCDC2, COL11A2, MYO7A, TMC1, KCNQ4, CDH23, TMPRSS3, MYO6, POU4F3, CIB2, TBC1D24, GIPC3, COCH, POU3F4, USH1C, MARVELD2, LHFPL5, TPRN, ILDR1, ACTG1, TECTA, GRXCR1,
PJVK, EYA4, GJA1, KARS1, CDC14A, OSBPL2, P2RX2, SMPX, WHRN, MYH14, TMEM132E, STRC, TMIE, CEACAM16, ESRRB, TNC, RDX, CD164, TJP2, CABP2, MYO3A, CEMIP, NARS2, ESPN, ELMOD3,
LOXHD1, SLC17A8, OTOGL, HGF, MET, KITLG, MSX1, MYO1F, ROR1, SERPINB6, TGFA, TGFB3, HOMER2, RIPOR2, CLDN14, TSPEAR, BDP1, DIABLO, EPS8L2, GRHL2, SLC44A4, ADGRV1, USH1G, OTOA, CCDC50,
TMTC2, SYNE4, MSRB3, OTOG, SLC26A5, GRXCR2

Score 0.1 to 0.3 (7):
GJB6, PPIP5K2, ALG10, OTOF, GJB2, SLC26A4, SMIM12

Score below 0.1, mostly text-mined (75):
GSDME, NR4A2, GJC3, PRPS1, WFS1, TRIOBP, LRTOMT, ACTB, PTGDS, DIAPH1, MT-TS1, UCN, USH2A, MPZL2, CIB1, GPSM2, GJB4, AIRE, ASCL1, CFAP410, COL4A6, COL11A1, MAP3K8, CRYM, CSTB,
TIMM8A, DFNX3, DFNB13, DFNB14, FER, GJB1, KCNE1, KCNJ10, LMX1A, LRP5, MCM2, MITF, ABCC1, MT-CO1, MYH9, MYO1A, PDE1C, SIX1, SULT1E1, TCF3, TOP2B, DNALI1, BSND, MLRL, CLDN9,
GJC1, LHFPL6, RAI1, GRAP, MYH15, DMXL2, TRS-AGA2-3, HARS2, DFNA30, DFNA24, CLIC5, ASH1L, PDZD7, PNPT1, NLRP3, TMC2, CDAN1, RIPOR2, DFNB38, PTPRQ, GJB7, DFNB46, DFNB65, DFNA59, DFNB96
